Disease: Charcot-Marie-Tooth disease X-linked recessive 4
Species: Drosophila melanogaster
Database: Alliance of Genome Resources disease annotations
Description: A Charcot-Marie-Tooth disease X-linked that has material basis in mutation in the AIFM1 gene on chromosome Xq26.
Identifier: DOID:0110212
Synonyms: axonal motor-sensory neuropathy with deafness and mental retardation; Charcot-Marie-Tooth disease with deafness and mental retardation; Charcot-Marie-Tooth disease X-linked recessive, type 4; CMT4X; CMTX4; Cowchock syndrome
Parent terms: is a Charcot-Marie-Tooth disease type X; is a X-linked recessive disease; is a sensorineural hearing loss; is a X-Linked Intellectual Developmental Disorders
Evidence codes: IEA electronic annotation

Associated genes (1):
- AIF (Apoptosis inducing factor): implicated via orthology, IEA based on AIFM1 (Hsa)
